# TAO2 (TAO kinase 2)

Organism: Homo sapiens
Source: KEA3, The Kinase Library library
Content: substrates predicted from peptide-array kinase motifs

Predicted substrates (931):
DDX24, PTPN6, IRF3, TBC1D1, H3C13, LIMS1, LRRK2, SUN1, HOOK2, SP1, ADAM10, NOTCH2, RAB40C, NAV2, MYH4, H2BC14, BANK1, H3C11, ZIC5, VDAC3, MARK3, MIS18BP1, FRK, KIF3A, UBE2E1,
PRPF31, ACTC1, ZFYVE26, CD2AP, HECTD1, VEPH1, TUBA1A, MOB1A, RICTOR, FOXO1, TLK2, TUBA1C, SRSF2, PITPNA, NIFK, PAK6, PATZ1, CLINT1, ZDHHC18, TOPBP1, LIMK1, PRKDC, HDAC9, GMPR2, SOCS6,
INF2, BDP1, PTPN14, VDAC1, CYBA, H2BC13, BPTF, GAB1, ALYREF, RAD17, RASSF8, PLEKHA3, DST, KSR1, CLTC, SRCAP, SLC12A4, ARPC4, ACTA1, SEC62, TP53, DUSP11, JUN, DDX5, MACF1,
GPSM2, PRKCA, DES, GRIA1, ZCCHC17, STK10, PPFIA1, UBASH3B, DOCK7, HNRNPF, PRKG1, POLE, NRF1, CD28, MNAT1, HMGA1, FLII, H2BC7, ARAP3, ACTB, DPF2, NF1, MEPCE, HRH1, ERBB2,
STK38, SMN1, CCN1, PHF2, AP2B1, DCBLD1, ELOA, BOD1L1, PITPNM1, CDC42BPA, ABI1, TRPV4, CEBPZ, HEXIM1, SRSF4, JUP, CHEK2, FERMT3, HSPB8, PACSIN2, SACK1H, ERCC5, RFX7, RAPH1, FHDC1,
NOP2, KIN, PKD2, MTMR10, PLEKHA7, MDM4, TTN, NRAS, ARHGEF26, SAFB2, PTDSS1, AGTR1, H2BC8, INSR, KTN1, ADD1, PPM1H, SRSF7, EHD4, SRI, NCAPH, SMN2, USP15, REPS1, AEBP2,
FRYL, PUM2, DSG2, ASAP1, EPS8L1, ECE1, AQP1, ZNF407, RPL32, PLEKHG3, ABCC4, MAPKAP1, PRAG1, MAP4K1, PPFIBP2, PCM1, LMNA, EGFR, CDC25A, DLG5, TGM1, ERN1, CCNY, MYH6, TUBA3C,
PEG3, CTNNAL1, FCGR2A, COBLL1, CPSF7, NIPBL, PITPNB, ATP8B1, SRSF11, CYP2E1, RASSF1, CAPN1, CARD9, TAOK1, SYNM, SRSF1, PLA2G4A, MSL3, GIT2, FHOD1, H1-4, ZC3H18, STK26, AKT1, MYH7,
SAFB, SRGAP2, CIC, JARID2, TRMO, VDAC2, MAP3K7, HNRNPA2B1, MTCL1, SRRM2, SYBU, DIP2B, CNOT12, CAMK2G, TACC2, NFXL1, RASGEF1A, KIF2C, F11R, AKAP17A, MYH13, HABP4, KCNH2, NUMA1, THRAP3,
LIX1L, NUP93, UTP15, UCKL1, H2BC5, H3-4, UBE2O, RRP15, MICALL1, TUBA3E, GMPS, TUBA3D, METAP2, CHP1, ROCK1, PARVA, TOPORS, MTSS2, STRN, ZC3H12A, ASXL2, SENP3, HNRNPA1, H2BC9, PRRC2A,
MAP3K21, H2BC4, ATF6, RPL3, USP43, FNBP1, CYTH3, FTSJ1, RASA1, ZDHHC8, RALA, TNNT2, PARP1, AKAP5, SYT6, DOCK10, APC, AMER1, CARMIL1, EHD2, H3C2, ERBB4, SYNRG, NPM1, EPS8,
NOS3, KIRREL1, PELI1, KIF13A, H1-2, PEBP1, SNRK, RAP1GAP, RAB3C, EVI2A, CDK12, LIG3, DCAF1, ATXN7, EIF4B, USP54, TOR4A, DHCR24, APP, LPAR1, MAP4K2, DENND1A, KIAA0930, SLC4A1, H3C6,
TSC22D4, CASKIN2, DDX17, ELMO2, CACNA1B, PRKACA, H2BC15, TMPO, NOP56, RAB3B, NHSL3, CSNK2B, DRD2, MYOD1, ARF1, GSDME, L1CAM, P4HB, H3-3A, CREBBP, IWS1, OXR1, TP63, ADD2, SLC12A7,
ERF, DCLRE1C, RASIP1, HASPIN, ACTG1, VCL, KCNQ3, PHF14, AK3, SLC20A2, KCNN4, SCAF11, NSD1, MAP3K3, RBM25, HDAC5, NONO, NFKB2, MEF2C, PRP4K, HCN2, CCDC8, SRC, STK4, GIMAP1-GIMAP5,
DAB2IP, SNAPIN, NUMB, ZNF687, H3C14, MSX2, DAG1, MYO10, RIF1, DAPK3, LRCH2, PTGDR2, ZNF830, CEP170, IFI16, SETD2, MYH14, CEP170B, AGAP3, CDC25C, FOXM1, MMP14, HNRNPA3, SH3PXD2A, FRMD4B,
ITCH, SAMD14, PTPN18, KCND3, MAP7, DCBLD2, PLD2, CDK5, GIT1, NHSL1, BLM, TLN2, SPEN, CDCA2, PRR5L, MYBPC2, TRPC1, PHLPP1, KCNQ4, TCEAL1, NUFIP2, CLDN18, TNFRSF1A, KCNAB2, NAT10,
BRAF, STIM1, PDE4DIP, PRDX1, CTTNBP2NL, AKAP6, APTX, TRA2A, VTN, MSH6, RPL15, NOP16, SCN5A, PACS2, MYO1E, UFD1, H1-1, MAP3K5, KDM1A, AMOTL2, SLC6A4, H3C1, SLK, EIF4G1, LRCH1,
E4F1, MPRIP, OSBPL9, MAP7D3, ANK2, GPR37, CASR, PNP, MADD, CDKN2A, ADCY2, LPP, BIRC5, KIAA1671, MYH2, MAZ, SCN1A, ZNF57, ABR, ELF1, REEP3, SUPT16H, RAB7A, PDGFRA, H2BC12,
ASIC2, SUCLG1, ZCCHC7, GRIN1, PPP1R12B, RAF1, SHB, PFKFB2, PAK4, CD226, MICAL1, MELK, TUT7, MTSS1, ARF3, EPG5, FSCN1, PRM2, MYO3A, BLVRA, PRLR, VRK2, CGN, TRPM7, PLCH1,
FOXG1, FRAS1, RRAS, CTNND1, FOXA2, MOB1B, DEF6, ARHGAP32, UPK3BL1, TJP1, CD5, HEATR6, ADD3, H3C10, ZNF24, POF1B, EIF3E, CDK11A, VRK1, ACIN1, PLD1, MYH9, KMT2B, TNS2, RAB3D,
VHL, SENP1, GTF2I, PTTG1, RPS27, TUBA1B, IDH2, BUD13, H3C7, SYNE4, NOLC1, CDK16, SH2D4B, LSM6, DIAPH2, TRA2B, RAI1, KLF4, AAK1, MUC1, CDR2L, CLCN1, LMBRD2, EPB41L4B, PCBP2,
PI4KA, MRE11, FZD6, RNF123, TRIOBP, ARHGEF40, BACE1, PPP1R13B, OTUD4, SLC6A3, LETM1, MORC3, SLC39A7, SMAP1, LATS1, RBBP6, USP22, EIF4E, WWC3, WDR37, MTCL2, SCML2, BIRC6, RAB44, PLXNB1,
NF2, TTC7A, RAB3GAP1, CENPF, MAPK15, FGG, PCGF2, POLR1G, PUM1, DVL3, DLG1, SAMD9L, ARHGAP11A, NOXO1, GIPC1, GARRE1, RAB3A, BCAR3, REXO1, KIF14, DGKG, CD36, IFRD1, USP24, MAP3K11,
EPB41L2, EVA1B, ZNF638, RPS3A, NUMBL, NFATC1, NFAT5, NECTIN2, CAPZB, PARD6G, CABLES2, SLC9A1, PRKACB, ARPC4-TTLL3, KHDRBS1, CHAF1B, RACK1, SAC3D1, H2BC21, TJP3, PLEKHG1, FGD3, ZIC2, BCCIP, AGL,
PAK2, PDCD11, VDR, MYO1F, AHR, RPL4, TNS1, AMOT, KMT2E, AQP9, SLC44A2, H2BC18, MARCKS, SCAMP4, NUP133, TMEM245, KATNA1, CYTH2, COIL, ZZZ3, JPH1, CKAP2, RDX, MCTS1, PIMREG,
STON2, TRPA1, PPP1R13L, MOV10, IL9R, NUP35, CDK17, TLN1, AKAP12, OIP5, CYFIP1, MRTFB, PLK1, CENPT, PDLIM4, RACGAP1, BCLAF1, CTNNB1, CCDC85C, TSN, RPS20, CDK13, S1PR1, DGAT1, PFKP,
LAD1, YBX3, TCF3, ARHGAP17, H2BC6, SLC45A4, TTF1, PA2G4, PRKACG, NSD2, KLF10, ERBIN, BAIAP2L1, H3C3, ARHGAP45, FXYD1, FRMD4A, CRTC1, DIP2C, AATF, VPS37B, MKI67, XRCC6, KCNJ8, TPX2,
PHACTR3, RB1, ARMC1, ARHGAP18, SH3RF2, DIP2A, FMNL2, CDCA3, CDK5R1, NCF4, PHIP, KLF2, RASAL3, RET, PTPN3, NHERF1, APLP2, CBX4, RALGAPA2, DUSP10, CLK2, H3C8, REV3L, TAOK2, NCKAP5L,
ITGB4, CDK11B, PARD3, EEF1G, RSRC1, HNRNPL, GCN1, TNRC6C, ZIC1, SSH2, ATG4B, PRRC2C, STK38L, UCK2, CCT7, PLEKHA4, NSFL1C, PRR15, CNN1, KCNJ1, LRRFIP1, TMUB1, LUC7L2, RANGAP1, ZAP70,
EEF2K, STK3, CD99L2, BEST3, DAPP1, PLEKHA5, TBC1D4, IRS4, SYNE2, HNRNPA1L2, PKP3, H1-5, STYX, AURKB, SCRIB, CBX3, PARVB, ORC1, SLC12A5, EXOC1, SACK1F, PLK4, IRS1, WIPF2, RPP38,
CASS4, CHD1L, ARHGAP21, PLEKHA6, TPD52L2, POU2F1, EPS8L2, ARVCF, TNNI3, CLDN3, ILK, MYO18A, CCM2L, CDKN1C, RPS27L, CDC42EP1, EAPP, ACTR10, CHAF1A, EPB41L3, ZNF608, KCNQ2, DROSHA, NPR1, PIGB,
ABI2, MDM2, HRAS, AGPS, PKMYT1, STK11, TNIK, ANXA6, ZNF318, H3C12, SKP2, MSL3B, ANO6, GDI2, SNRPA1, H3C15, ARHGAP25, BIVM-ERCC5, DSP, H3-7, RP2, AR, DKC1, NOSIP, TAMALIN,
KIF23, PARD6B, WNK1, CAVIN2, TMEM74, KALRN, RELA, PRICKLE1, CXADR, PLSCR1, SMPD3, AHNAK, GPKOW, MAP4K3, NAV3, NAV1, DYNC1H1, PPHLN1, FGF1, RIC3, GIPC3, PPP1R12A, ADRA2A, OBI1, CDKN1A,
SCARF2, MAP1LC3B, GSTA4, SACK1B, GANAB, LIN28B, EZR, RAD54L, SHC1, NDE1, H3C4, H3-3B, AFAP1L1, NLGN4X, STK39, AFDN, UBXN1, CHD1, MARCKSL1, MOB3A, MCM4, POM121C, COL17A1, ABCC5, CDK1,
TRPM8, SYTL2, KMT2A, NBR1, MYH3, PPFIBP1, BORA, DARS1, STRN3, ACTA2, CCT3, MAP2, TERF2, LATS2, BICD2, HNRNPUL1, MYH1, BRD8, PSMD3, ACTG2, NR2F6, PUS7, TRAF2, TARS1, MGA,
HYCC2, PINK1, H2BC12L, FBXW7, CORO1A, MSN, TRIP12, KCNJ12, MYO9B, WDR11, CLK3, RBL2, AGMO, SLC4A4, TRPV6, SLC25A11, EIF2AK2, ACAP1, HPSE, LIMK2, ASPSCR1, RASGRP3, MYL9, RRP1B, DMAP1,
CASP3, FAM117B, IL2RA, MINK1, GPATCH11, RASGRP1, HERC2, NOX5, H2BC10, TICRR, CCDC88A, PRKCD, USP14, PRRC2B, PKP1, PYM1, GMIP, KCNA5, SYK, HSP90AB1, ATF2, KIAA1549L, ADRA1D, ARHGAP35, AKTIP,
SHOC2, CYTH1, TBC1D3, OBSCN, RPL7, ILF3
